Organism: Rattus norvegicus
Source: miEAA, GO Annotations indirect mature

microRNAs (4):
- rno-miR-200b-5p
- rno-miR-30a-5p
- rno-miR-200a-5p
- rno-miR-200c-5p

microRNA set: negative regulation of epidermal growth factor-activated receptor activity (GO:0007175)
